TBX6 (Homo sapiens): relations recorded in MSigDB transcription factor motif sets

TBX6 has its expression controlled by AR; ATF2; ATP12A; CEBPA; CEBPD; CEBPG; CUX1; E2F1; E2F4; ELK1; ESR1; ESRRA; FOXN1; FOXO4; GABPA; GABPB2; HLF; IRF1; LHX3; MAZ; NFIL3; POU2F1; PPARA [PMID 19710929]; PRRX2; RB1.
TBX6 has its expression controlled by REPIN1; SF1; SMAD4; SOX9; SRY; TCF12; TFDP1; TFDP2; VSX1; ZEB1.